Organism: Canis lupus familiaris
Source: Gene Ontology annotations
Aspect: biological process
Evidence codes: IBA biological aspect of ancestor; IEA electronic annotation; ISS sequence or structural similarity

Genes annotated directly (4):
- MPIG6B: involved in, IBA; IEA
- MPL (MPL proto-oncogene, thrombopoietin receptor): involved in, IBA
- MYH9 (myosin heavy chain 9): involved in, IEA; ISS
- NBEAL2 (neurobeachin like 2): involved in, IBA; IEA

Genes annotated directly: involved in, IEA (6):
WDR1, TUBB1, PTPRJ, GATA1, CLEC1B, ZFPM1

GO term: platelet formation
The process in which platelets bud from long processes extended by megakaryocytes.
Identifier: GO:0030220
Synonyms: platelet extrusion
Parent terms: is a myeloid cell differentiation; is a anatomical structure formation involved in morphogenesis; part of platelet morphogenesis
